ETV6 (ETS variant transcription factor 6)
Homo sapiens, TransmiR v3, literature

Repressed microRNAs (1):
- hsa-mir-429: HCCLM3, ChIP; PMID 32326970
